anaphase-promoting complex-dependent catabolic process
Drosophila melanogaster, Gene Ontology annotations

The chemical reactions and pathways resulting in the breakdown of a protein or peptide by hydrolysis of its peptide bonds, initiated by the covalent attachment of ubiquitin, with ubiquitin-protein ligation catalyzed by the anaphase-promoting complex, and mediated by the proteasome.

Identifier: GO:0031145
Synonyms: anaphase-promoting complex-dependent proteasomal ubiquitin-dependent protein breakdown; anaphase-promoting complex-dependent proteasomal ubiquitin-dependent protein catabolic process; anaphase-promoting complex-dependent proteasomal ubiquitin-dependent protein catabolism; anaphase-promoting complex-dependent proteasomal ubiquitin-dependent protein degradation; APC-dependent proteasomal ubiquitin-dependent protein catabolic process; APC-dependent proteasomal ubiquitin-dependent protein catabolism
Parent terms: is a proteasome-mediated ubiquitin-dependent protein catabolic process
Aspect: biological process
Evidence codes: IBA biological aspect of ancestor; IDA direct assay; IEA electronic annotation; IGI genetic interaction; IMP mutant phenotype; ISS sequence or structural similarity; NAS non-traceable author statement

Genes annotated directly (19):
- APC10 (Anaphase Promoting Complex subunit 10): involved in, NAS PMID:17878237; IEA; IBA
- APC4 (Anaphase Promoting Complex subunit 4): involved in, NAS PMID:17878237; IEA; ISS; IBA
- APC7 (Anaphase Promoting Complex subunit 7): involved in, NAS PMID:17878237
- Cdc16 (Cell division cycle 16): involved in, NAS PMID:17878237; IBA
- Cdc23 (Cell division cycle 23): involved in, NAS PMID:17878237; IBA
- Cdc27 (Cell division cycle 27): involved in, IMP PMID:17519285; NAS PMID:17878237; IBA
- CG3457 (uncharacterized protein): involved in, IEA
- CG8188 (uncharacterized protein): involved in, IMP PMID:19822757; IEA
- Cks30A (Cyclin-dependent kinase subunit 30A): involved in, IMP PMID:17251266
- cort (cortex): involved in, IMP PMID:17251266; IBA
- eff (effete): involved in, IMP PMID:19906849
- fzr (fizzy-related): involved in, IDA PMID:16195415; NAS PMID:17878237; IDA PMID:9288747; IBA
- fzr2 (fizzy-related 2): involved in, IGI with fzr PMID:12194827; IBA
- fzy (fizzy): involved in, IDA PMID:16195415; IMP PMID:17251266; NAS PMID:17878237; IDA PMID:7730407; 2 more
- ida (imaginal discs arrested): involved in, NAS PMID:17878237; IBA
- lmgA (lemming A): involved in, NAS PMID:17878237; IDA PMID:22417125; IEA
- mr (morula): involved in, NAS PMID:17878237; ISS PMID:22417125
- shtd (shattered): involved in, IMP PMID:17689521; NAS PMID:17878237; IBA
- vih (vihar): involved in, IDA PMID:15458643; IMP PMID:19822757; IBA

Complexes and other annotated entities (1):
- Anaphase-promoting complex: involved in, NAS PMID:17878237
